Structure: P10.pa
Species: Caenorhabditis elegans
Database: Alliance of Genome Resources curated wild-type expression
Description: post-embryonic cell of pedigree P10.pa
Identifier: WBbt:0007215
Parent terms: is a post-embryonic cell

Genes expressed here (2):
- mab-5 (Homeobox protein mab-5): (Nematoda Life Stage, immunohistochemistry) PMID:8103754
- lin-17 (Frizzled-4): (L3 larva Ce, in situ reporter) PMID:19154732; (Nematoda Life Stage, in situ reporter) PMID:8804313
